Organism: Homo sapiens
Source: Alliance of Genome Resources disease annotations
Evidence codes: IAGP association of genotype and phenotype

Associated genes (1):
- ANO10 (anoctamin 10): implicated, IAGP

Disease: autosomal recessive spinocerebellar ataxia 10
An autosomal recessive cerebellar ataxia that is characterized by ataxia, dysarthria, nystagmus and marked cerebellar atrophy, has material basis in mutation in the ANO10 gene.
Identifier: DOID:0050999
Synonyms: SCAR10
Parent terms: is a autosomal recessive cerebellar ataxia
